# diethyl maleate

Organism: Homo sapiens
Source: Harmonizome dataset CTD Gene-Chemical Interactions
Set type: chemical
Association: gene-chemical associations by manual literature curation
Measurement: association by literature curation

A maleate ester resulting from the formal condensation of both carboxy groups of maleic acid with ethanol. A colourless liquid at room temperature (m.p. -10degreeC) with boiling point 220degreeC at 1 atm., it is commonly used as a dienophile for Diels-Alder-type cycloaddition reactions in organic synthesis. (Chemical Entities of Biological Interest Ontology, CHEBI_68508)

Genes (49):
- GOT2 (glutamic-oxaloacetic transaminase 2)
- CXCL8 (C-X-C motif chemokine ligand 8)
- GSTM1 (glutathione S-transferase mu 1)
- ATP5F1B (ATP synthase F1 subunit beta)
- FBP1 (fructose-bisphosphatase 1)
- G6PD (glucose-6-phosphate dehydrogenase)
- TNF (tumor necrosis factor)
- GSN (gelsolin)
- ALDH1A1 (aldehyde dehydrogenase 1 family member A1)
- TXN (thioredoxin)
- SPTAN1 (spectrin alpha, non-erythrocytic 1)
- PPARA (peroxisome proliferator activated receptor alpha)
- TESMIN (testis expressed metallothionein like protein)
- NOS2 (nitric oxide synthase 2)
- HSPA8 (heat shock protein family A (Hsp70) member 8)
- TRAP1 (TNF receptor associated protein 1)
- MSN (moesin)
- IL1A (interleukin 1 alpha)
- CAT (catalase)
- SULT1A1 (sulfotransferase family 1A member 1)
- HNRNPH1 (heterogeneous nuclear ribonucleoprotein H1)
- NUP153 (nucleoporin 153)
- DPYSL2 (dihydropyrimidinase like 2)
- CKB (creatine kinase B)
- CASP3 (caspase 3)
- TF (transferrin)
- JUN (Jun proto-oncogene, AP-1 transcription factor subunit)
- FABP1 (fatty acid binding protein 1)
- PARP1 (poly(ADP-ribose) polymerase 1)
- PGD (phosphogluconate dehydrogenase)
- GCLM (glutamate-cysteine ligase modifier subunit)
- NUP88 (nucleoporin 88)
- PRKCE (protein kinase C epsilon)
- ALDH2 (aldehyde dehydrogenase 2 family member)
- MGMT (O-6-methylguanine-DNA methyltransferase)
- CSRP3 (cysteine and glycine rich protein 3)
- GCLC (glutamate-cysteine ligase catalytic subunit)
- SOD2 (superoxide dismutase 2)
- CD86 (CD86 molecule)
- PBLD (phenazine biosynthesis like protein domain containing)
- PRKCD (protein kinase C delta)
- GAPDH (glyceraldehyde-3-phosphate dehydrogenase)
- ALDOB (aldolase, fructose-bisphosphate B)
- KRT75 (keratin 75)
- HSPA5 (heat shock protein family A (Hsp70) member 5)
- RELA (RELA proto-oncogene, NF-kB subunit)
- AKR1A1 (aldo-keto reductase family 1 member A1)
- NFE2L2 (NFE2 like bZIP transcription factor 2)
- ZFP36 (ZFP36 zinc finger CCCH-type)

Link: http://ctdbase.org/detail.go?type=chem&acc=C014476
